# autonomic nervous system development

Organism: Sus scrofa
Source: Gene Ontology annotations
Aspect: biological process
Evidence codes: IEA electronic annotation

The process whose specific outcome is the progression of the autonomic nervous system over time, from its formation to the mature structure. The autonomic nervous system is composed of neurons that are not under conscious control, and is comprised of two antagonistic components, the sympathetic and parasympathetic nervous systems. The autonomic nervous system regulates key functions including the activity of the cardiac (heart) muscle, smooth muscles (e.g. of the gut), and glands.

Genes annotated directly (1):
- PHOX2B (paired like homeobox 2B): involved in, IEA

Further genes annotated to more specific terms (25):
- ACKR3 (atypical chemokine receptor 3)
- ASCL1 (achaete-scute family bHLH transcription factor 1)
- CTNNB1 (catenin beta 1)
- EDNRA (endothelin receptor type A)
- EDNRB (endothelin receptor type B)
- EGR2 (early growth response 2)
- FN1 (fibronectin 1)
- FZD3 (frizzled class receptor 3)
- GDNF (glial cell derived neurotrophic factor)
- GFAP (glial fibrillary acidic protein)
- INSM1 (INSM transcriptional repressor 1)
- KIF26A (kinesin family member 26A)
- NRP1 (neuropilin 1)
- NRP2 (neuropilin 2)
- NTRK1 (neurotrophic receptor tyrosine kinase 1)
- PHACTR4 (phosphatase and actin regulator 4)
- PHOX2A (paired like homeobox 2A)
- PLXNA3 (plexin A3)
- PLXNA4 (plexin A4)
- SEMA3A (semaphorin 3A)
- SEMA3F (semaphorin 3F)
- SOX10 (SRY-box transcription factor 10)
- SOX11 (SRY-box transcription factor 11)
- SOX4 (SRY-box transcription factor 4)
- SOX8 (SRY-box transcription factor 8)

Identifier: GO:0048483
Parent terms: is a system development; is a animal gross anatomical part developmental process; part of nervous system development
Child terms with annotated genes: postganglionic parasympathetic fiber development (1); enteric nervous system development (10); sympathetic nervous system development (13); parasympathetic nervous system development (10); neural crest cell migration involved in autonomic nervous system development (6)
